# SKIL (SKI like proto-oncogene)

Organism: Homo sapiens
Source: ChEA3 tissue library, adipose
Content: genes co-expressed with the factor in samples of this tissue

Co-expressed genes (300):
CAMSAP2, ZDBF2, ARL5B, SMC5, RIF1, SOCS4, VPS13A, USP9X, ZNF654, AFF4, PHF20L1, LTN1, RANBP2, MAP3K2, PHACTR2, ZNF800, CHD1, UBE3A, SLC26A2, DNAJB14, ARHGAP5, SETX, CLOCK, ZBTB41, TASOR,
MINDY2, SLC30A4, SPAG9, KLHL28, USP45, BCLAF1, ZNF148, TOGARAM1, EXOC8, XIAP, ZNF451, FNDC3B, CDK17, OSBPL8, STAM2, BRWD1, ATXN1, ANKIB1, NUFIP2, EEA1, JMJD1C, LRP6, PTAR1, TRIP11, ZNF292,
SBNO1, ZBTB21, PIBF1, KIDINS220, MED13, TRIP12, VCPIP1, AHI1, RLIM, NCKAP1, XRN1, PIK3C2A, LIN54, TRPM7, FNDC3A, JMY, PALS1, BACH1, RAPGEF6, USP34, SCAF11, RAB3GAP2, RB1CC1, ATP13A3, ZNF507,
ZFYVE16, OTUD4, CLASP2, SAMD8, DDX6, UBR5, KDM5A, MON2, ATP11C, ZZZ3, PPIL4, CDK13, STAG1, MAPK8, MAP4K5, N4BP2, PDS5A, USP38, NEK1, ICE1, BRWD3, ZNF644, UBR1, LMBR1, WASHC4,
ATG2B, RORA, CEP290, TMEM106B, PLEKHA8, ZBED6, RC3H2, PCNX4, NFKBIZ, LARP1B, ATP7A, SOCS6, CEP135, PRPF40A, PDS5B, DDHD1, DHX36, ARL5A, NPAT, RBMS3, TBL1XR1, USP15, RLF, RELCH, BBX,
ZNF841, PTBP3, MKLN1, PPP1R12A, KRR1, SRFBP1, SENP6, BDP1, BRAF, ZNF484, ZBTB11, EDEM1, DPY19L3, AP4E1, CDC27, ELF2, ZNF354C, PDLIM5, UGGT2, ERBIN, SLC30A1, DLC1, APPL1, DGKH, DIS3,
YES1, ZBTB10, ZBTB38, GCC2, WDR44, DGKI, PHF20, AKAP11, PPP1R15B, ITCH, NF1, EDEM3, YAF2, DENND1B, PIKFYVE, ERCC6L2, ATAD2B, SLFN12, ZDHHC21, MACF1, DIP2B, MOB1B, FER, ARFGEF1, BTBD7,
ATP11B, DYRK1A, VPS13C, MIB1, ESYT2, TMEM67, PURB, AEBP2, LATS1, BMPR2, DNAJC3, PGAP1, HIPK3, ADAM17, UBA6, MBNL2, PCNX1, OTULIN, TRDMT1, TAF2, FOXP1, RP11-526D8.11, ATL3, RSF1, DMXL1,
CDC73, VCAN, BTAF1, TUT7, ELK4, SPICE1, RBM27, DCP2, CBLB, ATRX, ANKRD50, SLC4A7, IPMK, CHD9, WWC2, SH3RF1, SMAD4, DSE, KDM4C, ACAP2, FRS2, CCDC186, TASOR2, ZBTB43, TSC22D2,
FBXO30, SLK, CSPP1, CCNT1, RASA2, ATM, ZFC3H1, BLTP1, PPP6R3, RBAK, RO60, RSBN1, PUS7L, ZNF207, ZBTB24, SLC2A3, SCLT1, PWWP2A, CHML, SS18, DYNC2H1, ZC3H12C, PPIP5K2, AKT3, XPO4,
TGFBR1, ZNF708, SGTB, AQR, G2E3, ENTPD4, SMCHD1, GOLIM4, MCL1, TMEM65, VIRMA, ZBTB34, GAPVD1, KIAA0825, GLS, ENAH, ZNF721, AVL9, BIRC6, TMEM181, TPP2, TP53BP1, EPG5, TRPC1, ZNF81,
RNF217, AHCTF1, TP53BP2, SMARCAD1, CHSY1, FBXO34, CSNK1G3, RELL1, TCP11L1, BLTP3B, IL1RAP, RAB22A, CNOT6L, TENT4B, ARRDC3, CHIC1, MAN2A1, ATF2, FRYL, HCFC2, INPP4B, APPBP2, CCSER2, PGM2L1, EXOSC6
